# cofactor biosynthetic process (GO:0051188)

Organism: Caenorhabditis elegans
Source: WormEnrichr library GO Biological Process GeneRIF
Set type: genes linked to the term through PubMed papers that mention both

Genes (29):
- aak-2 (5'-AMP-activated protein kinase catalytic subunit alpha-2)
- acox-1.1 (Acyl-coenzyme A oxidase acox-1.1)
- acox-1.2 (Acyl-coenzyme A oxidase acox-1.2)
- cat-2 (Biopterin-dependent aromatic amino acid hydroxylase family profile domain-containing protein;Tyrosine 3-monooxygenase)
- cblc-1 (MMACHC-like protein)
- cbs-2 (Putative cystathionine beta-synthase cbs-2)
- cdc-37 (Hsp90 chaperone protein kinase-targeting subunit;putative Hsp90 co-chaperone cdc37)
- cdc-48.1 (Transitional endoplasmic reticulum ATPase homolog 1)
- ceh-34 (Homeobox protein ceh-34)
- cnnm-1 (Metal transporter cnnm-1)
- cnnm-3 (Metal transporter cnnm-3)
- coel-1 (Tubulin-specific chaperone cofactor E-like protein)
- cul-2 (Cullin-2)
- daf-16 (Forkhead box protein O)
- dhs-21 (L-xylulose reductase)
- dnj-13 (DnaJ homolog subfamily B member 13)
- eya-1 (Protein phosphatase eya-1)
- hsp-90 (Heat shock protein 90)
- lect-2 (Leukocyte cell-derived chemotaxin-2 homolog)
- lin-4 (ncRNA)
- lin-41 (Protein lin-41)
- nhl-2 (B box-type domain-containing protein)
- prmt-5 (Protein arginine N-methyltransferase 5)
- prmt-7 (Protein arginine N-methyltransferase 7)
- rtcb-1 (RNA-splicing ligase RtcB homolog)
- skn-1 (BZIP domain-containing protein;Protein skinhead-1)
- sma-9 (Transcription factor sma-9)
- ubxn-3 (UBX domain-containing protein 3)
- unc-23 (BAG domain-containing protein)
